Severe growth deficiency-strabismus-extensive dermal melanocytosis-intellectual disability syndrome
Homo sapiens, Orphanet rare diseases and associated genes

A rare multiple congenital anomalies/dysmorphic syndrome with intellectual disability characterized by infantile onset of global developmental delay, severe intellectual disability, growth deficiency, microcephaly, strabismus, blue-gray sclerae, and extensive Mongolian spots. Some patients also present with epilepsy. Brain imaging may demonstrate variable abnormalities including cerebral atrophy, thin corpus callosum, ventriculomegaly, or arachnoid cysts.

Identifier: ORPHA:488627
Parent terms: is a Multiple congenital anomalies/dysmorphic syndrome-intellectual disability; is a Genetic hyperpigmentation of the skin; is a Genetic multiple congenital anomalies/dysmorphic syndrome-intellectual disability; is a Hyperpigmentation of the skin

Associated genes (1):
- PUS3 (pseudouridine synthase 3): disease-causing germline mutation(s), PMID:27055666
